LRP2BP
Homo sapiens, miEAA, miRTarBase mature

microRNAs (16):
- hsa-miR-122-5p
- hsa-miR-223-5p
- hsa-miR-297
- hsa-miR-3163
- hsa-miR-340-5p
- hsa-miR-4433b-3p
- hsa-miR-449b-3p
- hsa-miR-4517
- hsa-miR-501-5p
- hsa-miR-511-3p
- hsa-miR-5583-3p
- hsa-miR-567
- hsa-miR-5692a
- hsa-miR-574-5p
- hsa-miR-6867-5p
- hsa-miR-889-3p
